neurotrophin receptor binding
Danio rerio, Gene Ontology annotations

Binding to a neurotrophin receptor.

Identifier: GO:0005165
Parent terms: is a cytokine receptor binding
Aspect: molecular function
Evidence codes: IEA electronic annotation

Genes annotated directly (1):
- ntf3 (neurotrophin 3): enables, IEA
